microRNA set: regulation of corticotropin secretion (GO:0051459)
Species: Homo sapiens
Database: miEAA, GO Annotations indirect mature

microRNAs (1):
- hsa-miR-16-5p
